Disease: retinitis pigmentosa 13
Species: Caenorhabditis elegans
Database: Alliance of Genome Resources disease annotations
Description: A retinitis pigmentosa that has material basis in mutations in the PRPF8 gene on chromosome 17p13.3.
Identifier: DOID:0110403
Synonyms: PRPF8-RELATED CONDITION; PRPF8-RELATED DISORDER; RP13
Parent terms: is a autosomal dominant disease; is a retinitis pigmentosa
Evidence codes: IEA electronic annotation; IMP mutant phenotype

Associated genes (1):
- prp-8 (Pre-mRNA-splicing factor 8 homolog): implicated via orthology, IEA based on PRPF8 (Hsa), Prp8 (Dme), Prpf8 (Mmu) | implicated, IMP (cer14) PMID:31919495; IMP (cer22) PMID:31919495
